# B4GALT4

Organism: Homo sapiens
Source: miEAA, NPInter mature

microRNAs (85):
- hsa-miR-106a-3p
- hsa-miR-106b-3p
- hsa-miR-1179
- hsa-miR-1206
- hsa-miR-1244
- hsa-miR-126-3p
- hsa-miR-1279
- hsa-miR-1297
- hsa-miR-130a-3p
- hsa-miR-142-3p
- hsa-miR-16-2-3p
- hsa-miR-17-3p
- hsa-miR-190a-5p
- hsa-miR-190b-5p
- hsa-miR-1910-5p
- hsa-miR-195-3p
- hsa-miR-202-3p
- hsa-miR-205-3p
- hsa-miR-2052
- hsa-miR-2053
- hsa-miR-20a-3p
- hsa-miR-20b-3p
- hsa-miR-216a-3p
- hsa-miR-216b-5p
- hsa-miR-23a-3p
- hsa-miR-23b-3p
- hsa-miR-26a-2-3p
- hsa-miR-26b-3p
- hsa-miR-302b-3p
- hsa-miR-302d-3p
- hsa-miR-30a-3p
- hsa-miR-30b-3p
- hsa-miR-30c-1-3p
- hsa-miR-30d-3p
- hsa-miR-30e-3p
- hsa-miR-3145-3p
- hsa-miR-32-3p
- hsa-miR-331-3p
- hsa-miR-338-3p
- hsa-miR-340-3p
- hsa-miR-362-3p
- hsa-miR-369-3p
- hsa-miR-379-3p
- hsa-miR-380-3p
- hsa-miR-410-3p
- hsa-miR-411-3p
- hsa-miR-421
- hsa-miR-4257
- hsa-miR-4305
- hsa-miR-433-3p
- hsa-miR-4330
- hsa-miR-4465
- hsa-miR-496
- hsa-miR-498-5p
- hsa-miR-500a-3p
- hsa-miR-500b-5p
- hsa-miR-501-3p
- hsa-miR-508-3p
- hsa-miR-509-3-5p
- hsa-miR-509-3p
- hsa-miR-513a-3p
- hsa-miR-526b-3p
- hsa-miR-548a-3p
- hsa-miR-548e-3p
- hsa-miR-548f-3p
- hsa-miR-548g-3p
- hsa-miR-548k
- hsa-miR-548m
- hsa-miR-548v
- hsa-miR-569
- hsa-miR-587
- hsa-miR-607
- hsa-miR-616-3p
- hsa-miR-618
- hsa-miR-624-3p
- hsa-miR-625-3p
- hsa-miR-627-5p
- hsa-miR-641
- hsa-miR-643
- hsa-miR-656-3p
- hsa-miR-759
- hsa-miR-889-3p
- hsa-miR-9-3p
- hsa-miR-944
- hsa-miR-98-5p
